microRNA set: transferase activity transferring phosphorus-containing groups
Species: Mus musculus
Database: miEAA, miRPathDB GO Molecular function mature

microRNAs (5):
mmu-miR-151-3p, mmu-miR-151-5p, mmu-miR-1948-3p, mmu-miR-1a-3p, mmu-miR-206-3p
